Organism: Saccharomyces cerevisiae S288C
Source: Saccharomyces Genome Database phenotype annotations

Genes whose perturbation gives this phenotype (1):
- VPS13 (membrane morphogenesis protein VPS13): null, classical genetics, late endosomes are enlarged both in the absence or presence of rapamycin-induced starvation PMID:32690699

Phenotype: subcellular morphology: abnormal (sirolimus)
Parent terms: is a subcellular morphology: abnormal
